Set: Human rhinovirus B99 1D
Species: Homo sapiens
Database: Enrichr library Virus-Host PPI P-HIPSTer 2020
Set type: human proteins that interact, or are predicted to interact, with a virus or viral protein
Resource: http://phipster.org/

Genes (31):
ARHGEF4 ATM B2M BAG3 BRCA1 CD101 CD8A CD8B CSNK2A1 CTNNB1 DIAPH1 EP300 EZR FASLG FN1 GRB2 ICAM1 KIR3DS1 LILRB1 LILRB2 NPM1 SRC SRPK2 STAT1 STAT3
SUMO1 UBC UBD VARS1 VCAM1 VSTM2B
